microRNA set: GO0032909 regulation of transforming growth factor beta2 production
Species: Rattus norvegicus
Database: miEAA, miRWalk GO mature

microRNAs (3):
rno-miR-146a-5p, rno-miR-29a-3p, rno-miR-23b-3p
